Organism: Pseudomonas aeruginosa PAO1
Source: Gene Ontology annotations
Aspect: molecular function
Evidence codes: IDA direct assay; IEA electronic annotation

Genes annotated directly (1):
- davD: enables, IDA PMID:17388807; IEA

GO term: glutarate-semialdehyde dehydrogenase (NADP+) activity
Catalysis of the reaction: 5-oxopentanoate + NADP + H2O = glutarate + NADPH + 2 H+.
Identifier: GO:0102810
Parent terms: is a aldehyde dehydrogenase (NADP+) activity
